Set: regulatory RNA binding
Species: Homo sapiens
Database: Harmonizome dataset GO Molecular Function Annotations 2023
Link: http://amigo.geneontology.org/amigo/term/GO:0061980
Set type: molecular function
Association: gene-molecular function associations from curated gene annotations
Measurement: association by literature curation

Genes (43):
- RC3H1 (ring finger and CCCH-type domains 1)
- ARB2A (ARB2 cotranscriptional regulator A)
- FMR1 (fragile X messenger ribonucleoprotein 1)
- ZC3H12A (zinc finger CCCH-type containing 12A)
- PIWIL1 (piwi like RNA-mediated gene silencing 1)
- TARBP2 (TARBP2 subunit of RISC loading complex)
- ZC3H10 (zinc finger CCCH-type containing 10)
- AGO3 (argonaute RISC catalytic component 3)
- SPOUT1 (SPOUT domain containing methyltransferase 1)
- TLR9 (toll like receptor 9)
- PRKRA (protein activator of interferon induced protein kinase EIF2AK2)
- TRIM71 (tripartite motif containing 71)
- PUM2 (pumilio RNA binding family member 2)
- PIWIL3 (piwi like RNA-mediated gene silencing 3)
- YBX1 (Y-box binding protein 1)
- TUT4 (terminal uridylyl transferase 4)
- MATR3 (matrin 3)
- AGO4 (argonaute RISC component 4)
- PUM1 (pumilio RNA binding family member 1)
- HNRNPA2B1 (heterogeneous nuclear ribonucleoprotein A2/B1)
- RBM4 (RNA binding motif protein 4)
- ARB2BP (ARB2 family member B, pseudogene)
- PIWIL2 (piwi like RNA-mediated gene silencing 2)
- LIN28A (lin-28 RNA binding posttranscriptional regulator A)
- POU5F1 (POU class 5 homeobox 1)
- PNPT1 (polyribonucleotide nucleotidyltransferase 1)
- TLR7 (toll like receptor 7)
- AGO1 (argonaute RISC component 1)
- DHX9 (DExH-box helicase 9)
- PIWIL4 (piwi like RNA-mediated gene silencing 4)
- DDX21 (DExD-box helicase 21)
- SOX2 (SRY-box transcription factor 2)
- AGO2 (argonaute RISC catalytic component 2)
- ELAVL1 (ELAV like RNA binding protein 1)
- DICER1 (dicer 1, ribonuclease III)
- HNRNPA1 (heterogeneous nuclear ribonucleoprotein A1)
- RBM10 (RNA binding motif protein 10)
- ZNF346 (zinc finger protein 346)
- ZC3H7A (zinc finger CCCH-type containing 7A)
- TUT7 (terminal uridylyl transferase 7)
- DND1 (DND microRNA-mediated repression inhibitor 1)
- TEX19 (testis expressed 19)
- ZC3H7B (zinc finger CCCH-type containing 7B)
